Tert-butyloxy carbonyl-D-Phe-pro-Arg-H
Homo sapiens, Probes & Drugs

Targets (5):
- PRSS1 (serine protease 1): biochemical pActivity 7.85
- F10 (coagulation factor X): biochemical pActivity 5.8
- PLAT (plasminogen activator, tissue type): biochemical pActivity 6.02
- PLG (plasminogen): biochemical pActivity 6.72
- F2 (coagulation factor II, thrombin): biochemical pActivity 7.35
